Transcription factor: ci (cubitus interruptus)
Species: Drosophila melanogaster
Database: TFLink, small-scale evidence

Targets (5):
- dpp (decapentaplegic): electrophoretic mobility shift assay [REDfly]; PMID 20965965, 21653228, 10409512
- hry (hairy): electrophoretic mobility shift assay [REDfly]; PMID 15128656, 20965965
- oc (ocelliless): electrophoretic mobility shift assay [REDfly]; PMID 19268449, 20965965
- ptc (patched): electrophoretic mobility shift assay [REDfly]; PMID 27146892, 21653228, 20965965
- wg (wingless): electrophoretic mobility shift assay [REDfly]; PMID 20965965, 23010997
